Structure: carina trachea epithelium
Species: Mus musculus
Database: Alliance of Genome Resources curated wild-type expression
Identifier: EMAPA:18409
Parent terms: is a trachea epithelium; part of carina trachea
Aspect: anatomical structure

Genes expressed here (1):
- Rarb (retinoic acid receptor, beta): (TS21, RNA in situ) PMID:10842077
